# cysteine dioxygenase activity

Organism: Mus musculus
Source: Gene Ontology annotations
Aspect: molecular function
Evidence codes: IBA biological aspect of ancestor; IDA direct assay; IEA electronic annotation; ISO sequence orthology; TAS traceable author statement

Catalysis of the reaction: L-cysteine + O2 = 3-sulfino-L-alanine + H+.

Genes annotated directly (1):
- Cdo1 (cysteine dioxygenase 1, cytosolic): enables, TAS PMID:11602353; IDA PMID:16492780; IEA; IBA; 1 more

Identifier: GO:0017172
Parent terms: is a oxidoreductase activity, acting on single donors with incorporation of molecular oxygen, incorporation of two atoms of oxygen
